Transcription factor: BPC1 (AT2G01930)
Organism: Arabidopsis thaliana
Source: AGRIS AtRegNet

DAP-seq targets, PMID 27203113 (1228):
5PTase12, 5PTASE13, AAP1, AAPT2, AATP1, ABCB19, ABCG14, ABCG32, ABI2, ABS2, ACA11, ACC1, ACC2, ACO2, ADS1, AFB2, AFO, AG, AGC1.5, AGG3, AGL17, AGL19, AGL31, AGL67, AGL8,
AGO7, AHP4, AIL5, AIL6, AIRP2, AL2, AL4, ALA1, ALDH11A3, ALY1, ALY2, AN3, ANL2, ANT, AP2, APL, APT5, AREB3, ARF10, ARF12, ARF14, ARF15, ARF18, ARF20, ARF21,
ARF22, ARF23, ARF4, ARF6, ARF8, ARFA1D, ARR15, ARV2, AT-HSFB2B, AT1G01490, AT1G01725, AT1G04210, AT1G04300, AT1G04770, AT1G05370, AT1G05520, AT1G05950, AT1G06700, AT1G06840, AT1G08280, AT1G08760, AT1G09600, AT1G09910, AT1G10120, AT1G10610,
AT1G10780, AT1G10880, AT1G11150, AT1G11905, AT1G11990, AT1G12120, AT1G12390, AT1G13850, AT1G14710, AT1G16260, AT1G16670, AT1G16858, AT1G16860, AT1G17910, AT1G19330, AT1G19490, AT1G19990, AT1G20640, AT1G20670, AT1G20920, AT1G21920, AT1G22110, AT1G22540, AT1G24267, AT1G24270,
AT1G24733, AT1G25260, AT1G26100, AT1G26470, AT1G26558, AT1G26920, AT1G27660, AT1G27850, AT1G27880, AT1G28140, AT1G28280, AT1G28500, AT1G29160, AT1G30150, AT1G30475, AT1G31040, AT1G32190, AT1G32700, AT1G33350, AT1G33360, AT1G33420, AT1G34110, AT1G34320, AT1G34440, AT1G34750,
AT1G35220, AT1G35516, AT1G35537, AT1G35830, AT1G35995, AT1G36010, AT1G36403, AT1G36640, AT1G36915, AT1G37113, AT1G40104, AT1G41870, AT1G42580, AT1G43030, AT1G43180, AT1G44510, AT1G44542, AT1G44760, AT1G47380, AT1G47740, AT1G48090, AT1G48960, AT1G49032, AT1G49580, AT1G50620,
AT1G51745, AT1G52085, AT1G52130, AT1G53190, AT1G53250, AT1G53380, AT1G53950, AT1G54280, AT1G54740, AT1G55265, AT1G55360, AT1G55680, AT1G55760, AT1G55840, AT1G56030, AT1G56090, AT1G56660, AT1G59740, AT1G60200, AT1G62370, AT1G63100, AT1G63480, AT1G64190, AT1G64880, AT1G65090,
AT1G65280, AT1G65483, AT1G68200, AT1G68360, AT1G68670, AT1G68810, AT1G69252, AT1G69360, AT1G69760, AT1G71015, AT1G71350, AT1G72180, AT1G72410, AT1G72880, AT1G74330, AT1G74870, AT1G75060, AT1G76380, AT1G76520, AT1G76810, AT1G76880, AT1G76920, AT1G77170, AT1G77580, AT1G78260,
AT1G78420, AT1G78880, AT1G78882, AT1G79030, AT1G79910, AT1G79950, AT1G80020, AT2G01008, AT2G01010, AT2G01020, AT2G01023, AT2G01460, AT2G03100, AT2G03350, AT2G03960, AT2G04620, AT2G04690, AT2G05000, AT2G05550, AT2G05580, AT2G05660, AT2G05720, AT2G05790, AT2G06260, AT2G06430,
AT2G07020, AT2G07180, AT2G07440, AT2G07460, AT2G07470, AT2G07510, AT2G07700, AT2G08986, AT2G09860, AT2G10555, AT2G11600, AT2G11620, AT2G11790, AT2G12060, AT2G12066, AT2G12330, AT2G12390, AT2G12400, AT2G12410, AT2G12510, AT2G12646, AT2G13175, AT2G13422, AT2G13851, AT2G14115,
AT2G14180, AT2G14190, AT2G14510, AT2G15440, AT2G15800, AT2G15960, AT2G16250, AT2G16940, AT2G17300, AT2G17960, AT2G18180, AT2G18490, AT2G18540, AT2G18750, AT2G19090, AT2G19270, AT2G19380, AT2G20080, AT2G20100, AT2G20270, AT2G20380, AT2G20724, AT2G21120, AT2G21380, AT2G23950,
AT2G24960, AT2G26215, AT2G26850, AT2G27090, AT2G28150, AT2G28315, AT2G28590, AT2G28625, AT2G28690, AT2G30740, AT2G31585, AT2G32560, AT2G32710, AT2G33170, AT2G33320, AT2G33410, AT2G34360, AT2G35155, AT2G36320, AT2G37035, AT2G38070, AT2G38090, AT2G40640, AT2G40680, AT2G40802,
AT2G40820, AT2G40990, AT2G41170, AT2G41770, AT2G41820, AT2G42660, AT2G43018, AT2G43800, AT2G43945, AT2G44500, AT2G45340, AT2G45434, AT2G45520, AT2G45850, AT2G46300, AT2G46520, AT2G47440, AT3G01175, AT3G01300, AT3G01860, AT3G02060, AT3G02510, AT3G02750, AT3G02880, AT3G03550,
AT3G03680, AT3G03790, AT3G03855, AT3G04480, AT3G05160, AT3G05220, AT3G05320, AT3G06070, AT3G06180, AT3G06270, AT3G06280, AT3G06670, AT3G06760, AT3G06778, AT3G06868, AT3G07140, AT3G07280, AT3G07570, AT3G07760, AT3G08030, AT3G08600, AT3G09032, AT3G09100, AT3G09980, AT3G10040,
AT3G10200, AT3G10320, AT3G10470, AT3G11280, AT3G11580, AT3G11600, AT3G11830, AT3G12020, AT3G12760, AT3G12955, AT3G13275, AT3G13510, AT3G13900, AT3G14100, AT3G14670, AT3G15470, AT3G15480, AT3G15935, AT3G17680, AT3G19100, AT3G19200, AT3G19540, AT3G19663, AT3G19740, AT3G20200,
AT3G20260, AT3G20640, AT3G22810, AT3G23160, AT3G23690, AT3G23930, AT3G24240, AT3G24670, AT3G25120, AT3G25840, AT3G27250, AT3G28040, AT3G28720, AT3G28780, AT3G29180, AT3G29610, AT3G29640, AT3G30250, AT3G30300, AT3G30330, AT3G30440, AT3G30580, AT3G30690, AT3G30705, AT3G30778,
AT3G30837, AT3G31161, AT3G31406, AT3G31450, AT3G32050, AT3G32140, AT3G33055, AT3G33058, AT3G33163, AT3G41761, AT3G41762, AT3G41768, AT3G41979, AT3G42060, AT3G42130, AT3G42140, AT3G42148, AT3G42570, AT3G42680, AT3G42766, AT3G42935, AT3G43291, AT3G43420, AT3G43432, AT3G43526,
AT3G43722, AT3G43740, AT3G43870, AT3G44050, AT3G45450, AT3G45470, AT3G45525, AT3G45851, AT3G46770, AT3G47680, AT3G47910, AT3G48115, AT3G48120, AT3G48185, AT3G48410, AT3G48745, AT3G48820, AT3G48980, AT3G50400, AT3G50685, AT3G50780, AT3G50800, AT3G51057, AT3G51150, AT3G51390,
AT3G51950, AT3G52060, AT3G52250, AT3G52800, AT3G53100, AT3G53310, AT3G54790, AT3G55020, AT3G55240, AT3G55390, AT3G55420, AT3G55780, AT3G55960, AT3G56460, AT3G56480, AT3G56880, AT3G58050, AT3G59680, AT3G59910, AT3G60110, AT3G60200, AT3G60260, AT3G60647, AT3G60670, AT3G60850,
AT3G61480, AT3G61678, AT3G62220, AT3G62570, AT3G62650, AT3G63240, AT3G63380, AT4G02100, AT4G02480, AT4G02482, AT4G02540, AT4G03100, AT4G03580, AT4G03911, AT4G04276, AT4G04480, AT4G04545, AT4G04590, AT4G05087, AT4G05523, AT4G06672, AT4G06700, AT4G06702, AT4G07425, AT4G07540,
AT4G07747, AT4G07945, AT4G08262, AT4G08450, AT4G08530, AT4G08720, AT4G09584, AT4G09640, AT4G09850, AT4G12050, AT4G13200, AT4G13540, AT4G14360, AT4G14720, AT4G14740, AT4G14990, AT4G17070, AT4G17790, AT4G17800, AT4G17900, AT4G17950, AT4G18501, AT4G18820, AT4G20310, AT4G20320,
AT4G20450, AT4G20460, AT4G21192, AT4G21500, AT4G21640, AT4G22290, AT4G22360, AT4G24060, AT4G24780, AT4G24790, AT4G26650, AT4G27880, AT4G28100, AT4G29240, AT4G30400, AT4G31170, AT4G31280, AT4G31350, AT4G31570, AT4G31980, AT4G32030, AT4G32290, AT4G32295, AT4G32510, AT4G32530,
AT4G33080, AT4G33160, AT4G33625, AT4G34220, AT4G34320, AT4G34400, AT4G35240, AT4G35840, AT4G37080, AT4G37250, AT4G37810, AT4G38340, AT4G38760, AT4G38900, AT4G38932, AT4G39050, AT4G39110, AT4G39140, AT4G39270, AT4G39900, AT4G40050, AT5G01075, AT5G01380, AT5G01890, AT5G02460,
AT5G02550, AT5G04550, AT5G04860, AT5G05100, AT5G05965, AT5G06380, AT5G06610, AT5G06750, AT5G08430, AT5G08520, AT5G08560, AT5G08720, AT5G09880, AT5G10310, AT5G10340, AT5G10670, AT5G10890, AT5G11460, AT5G11700, AT5G12240, AT5G12400, AT5G12900, AT5G13100, AT5G13520, AT5G13590,
AT5G14390, AT5G15080, AT5G15780, AT5G16110, AT5G16230, AT5G16520, AT5G16590, AT5G16720, AT5G17600, AT5G17700, AT5G17830, AT5G18310, AT5G18800, AT5G18840, AT5G18910, AT5G19050, AT5G19190, AT5G20460, AT5G20840, AT5G21020, AT5G23100, AT5G23380, AT5G23430, AT5G24130, AT5G24610,
AT5G26731, AT5G26960, AT5G27180, AT5G27230, AT5G27730, AT5G27860, AT5G28056, AT5G28165, AT5G28410, AT5G28469, AT5G28491, AT5G28500, AT5G28673, AT5G28675, AT5G28765, AT5G29565, AT5G31804, AT5G31821, AT5G32690, AT5G33230, AT5G33237, AT5G33405, AT5G34930, AT5G35610, AT5G35926,
AT5G36015, AT5G36080, AT5G37385, AT5G37540, AT5G38010, AT5G38400, AT5G39070, AT5G40250, AT5G40800, AT5G41400, AT5G41720, AT5G41870, AT5G42146, AT5G42635, AT5G42960, AT5G43180, AT5G43190, AT5G43560, AT5G44575, AT5G44875, AT5G45276, AT5G45428, AT5G45470, AT5G45510, AT5G45720,
AT5G45840, AT5G46190, AT5G46873, AT5G47180, AT5G47540, AT5G47800, AT5G48412, AT5G48500, AT5G48610, AT5G49110, AT5G51670, AT5G51795, AT5G52882, AT5G52990, AT5G53140, AT5G53480, AT5G53730, AT5G53800, AT5G53880, AT5G53900, AT5G54200, AT5G54850, AT5G55040, AT5G55600, AT5G55860,
AT5G56160, AT5G56240, AT5G56350, AT5G56460, AT5G56530, AT5G56590, AT5G56865, AT5G56960, AT5G57123, AT5G57130, AT5G57480, AT5G57910, AT5G58880, AT5G59050, AT5G59790, AT5G59945, AT5G60130, AT5G60630, AT5G60966, AT5G60980, AT5G62130, AT5G62240, AT5G62620, AT5G63270, AT5G64690,
AT5G65590, AT5G66052, ATB BETA, ATB' DELTA, ATB' GAMMA, ATCHX13, ATCSLA09, ATHM2, ATL4, AtMYB103, ATSIK, ATU2AF65A, AUG2, AUR2, AUX1, AXL, BAK1, BB, BBX21, BBX31, BEL1, BEN1, BG_PPAP, BIK1, BIN2,
BIO2, BLH4, BLH6, BME3, BPC1, BPC2, BR6OX2, BRC1, BRI1, BRM, bZIP52, Cand1, CB5-B, CDPK9, CESA5, CESA6, CHL, CHR4, CHX14, CID11, ckl12, CLASP, CLE10, CLE26, CMPG2,
CMT2, CNGC14, COBL6, COL4, COR27, CPK13, CPK7, Cpn60beta3, CRF11, CRF6, CRN, CSLA02, CSLA03, CSLA07, CSLC5, CSP41A, CTR1, CVL1, CVP2, CW14, CYCB2;4, CYCD2;1, CYCD3;1, CYCD5;1, CYCD6;1,
CYP705A3, CYP707A3, CYP76C1, CYP86A8, CYP94C1, D6PK, D6PKL1, DAG1, DAR3, DCP5, DDL, DEAR2, DEK1, DELTA-OAT, DFB, DHDPS1, DHS1, DIT2.1, DOF2, DOF4.7, DOG1, DOT2, DPA4, DWF1, DWF4,
E13L3, EEL, EHD2, EIL1, EIN2, EMB1144, EMB1241, emb2444, EMB2656, emb2746, EMB2794, EMB3114, EMB3135, EMF1, EML2, EML3, ENP, EOL2, ER, ERF3, ERL1, ERL2, ERS2, ETT, EXPA6,
FAB1, FAB1C, FAD2, FAD3, FBA4, FBW2, FEI1, FER, FHY1, FLA16, FLA7, FLA8, FLN2, FPS1, FRA1, FTSH11, FUS3, G3Pp4, GA1, GAD, GAPC1, GATA1, GATA11, GATA13, GATA2,
GATA26, GATA27, GATA3, GBF2, GBF3, GCN2, GDPD2, GDPD4, GGP1, GH9B8, GH9C2, GID1B, GL2, GlcNAc1pUT1, GLT1, GPAT6, GPDHp, GRF5, GRF6, GSO1, GUN4, HAB1, HAM1, HB-7, HB16,
HB21, HB24, HB25, HB31, HB34, HB51, HB6, HCF136, HDG11, HDG12, HDG2, HEN2, HK5, HLS1, HMG, HMG1, HMGB5, HOS15, HSL1, HTH, HYD1, IAA12, IAA13, IAA20, IBR1,
IDD11, IDD4, IDD7, ILL6, ILP1, INO, IQD14, Iqd4, JAC1, JAG, JAR1, KAN, KAN2, KCR1, KCS12, KCS20, KDR, KEA4, KLCR3, KNAT1, KNU, KT1, LACS4, LAX2, LAZ5,
LBD25, LCL1, LCR, LHCA2, LHCB2.2, LHT1, LOG7, LOX5, LRR XI-23, LUG, LYM1, LYM3, MAG1, MAP70-5, MED8, MEE47, MEE62, MEKK1, MES14, MIR156c, MIR156f, MIR164b, MIR165b, MIR166b, MIR167b,
MIR168b, MIR169e, MIR171a, MIR172d, MIR319a, MIR394b, MKK5, MMZ1, MOD1, MOR1, MPK20, MRH1, MRLK, MUM4, MUR4, MURE, MYB110, MYB19, MYB23, MYB24, MYB3R-3, MYB4, MYB59, MYB63, MYB88,
MYB94, MYB96, NAC007, NAC067, NAC075, NAC084, NAC085, NCED4, NDL1, NDL2, NET3A, NGA2, NGA3, NHX1, NLP1, nPAP, NPH3, NRPB3, NRT1.1, NTT, NUB, OBP1, OBP3, OST1, OTC,
PAO5, PAP1, PAP15, PAR2, PBL1, PC-MYB1, PDCB1, PDCB3, PDF2, PETC, PEX4, PFA-DSP5, PGI1, PHR2, PHV, PIF7, PIL6, PIMT1, PIP2E, PIP5K3, PKp3, PLC4, PLL5, PLT1, PMR6,
PMSR4, PNG1, POLH, POR C, PP2A-3, PP2C52, PPX2, PRP1, PRR2, PRT1, PS1, PSAT1, PSRP4, PSS1, PTB3, PUM10, PUM11, PUM12, PUM9, QKY, QWRF8, RABA4B, RABA5d, RABA5E, RAD23D,
RALFL34, RBP47B, RCAR3, REV, RIC1, RIN4, RING1B, RKL1, RKP, RLP29, RLP51, RMA3, ROPGEF1, ROS3, RPK2, RPL, RPN1A, RR12, RRS1, RSH1, RTFL3, SAB, SAE1A, SAP5, SCE1,
SCL14, SCL3, SCL8, SCRM2, SD1-29, SDG16, SDG2, SDG29, SEC3B, SEP2, SEP3, SERK2, SEU, SFH3, SGR5, SHN2, SK 11, SK21, SK3, SK32, SKdZeta, SKOR, SKS6, SMB, SMO2-1,
SMZ, SNL2, SNRK2.5, SOS3, SPH1, SPI, SPL1, SPL15, SPL2, SPP1, SPPL4, SQN, SRF6, SRF8, SRFR1, SRS7, SSP4, SSP5, STM, STP14, STY1, STY2, SUS1, SUVH3, SWEET10,
SWEET17, SYP112, SYP124, SYP23, TAF7, TAS3, TBL13, TCP10, TCP15, TCP4, TCX2, TGA10, TGA6, THE1, TIC, TIM23-2, TIM9, TOC1, TOC132, TOC64-V, TPL, TPPB, TPR1, TRIP-1, TRM15,
TRM20, TRM26, TRM8, TT16, TTA1, TTL1, TUB7, UBP15, UBP17, UCP5, UGT74F2, UGT76E2, ULT1, UMAMIT19, UMAMIT23, UMAMIT7, UMAMIT8, UNE6, UNE7, UPL1, UPL2, VAMP711, VDD, VEL1, VFB1,
VHA-A1, VLN3, VLN4, VPS60.2, WAK1, WES1, WNK1, WRKY23, WRKY57, WSIP2, XBAT33, XIK, XPL1, XPO1A, YAB2, YAB3, YDA, YUC4, YY1, ZFN1, ZFN3, ZFP2, ZFP4, ZFP7, ZFP8,
ZPR1, ZPR3, ZPR4
